Organism: Homo sapiens
Source: Enrichr library GO Biological Process 2026
Set type: genes annotated to a Gene Ontology biological process
Resource: http://www.geneontology.org/

Genes (29):
- CX3CR1 (C-X3-C motif chemokine receptor 1)
- FFAR1 (free fatty acid receptor 1)
- IL1B (interleukin 1 beta)
- LILRB4 (leukocyte immunoglobulin like receptor B4)
- PYDC1 (pyrin domain containing 1)
- NLRP2B (NLR family pyrin domain containing 2B)
- ZC3H12A (zinc finger CCCH-type containing 12A)
- GIT1 (GIT ArfGAP 1)
- CARD16 (caspase recruitment domain family member 16)
- CD33 (CD33 molecule)
- GHSR (growth hormone secretagogue receptor)
- MEFV (MEFV innate immunity regulator, pyrin)
- ELF4 (E74 like ETS transcription factor 4)
- NLRP7 (NLR family pyrin domain containing 7)
- CX3CL1 (C-X3-C motif chemokine ligand 1)
- IL1RAP (interleukin 1 receptor accessory protein)
- PYDC2 (pyrin domain containing 2)
- CARD18 (caspase recruitment domain family member 18)
- NLRP3 (NLR family pyrin domain containing 3)
- IL1R2 (interleukin 1 receptor type 2)
- APOA1 (apolipoprotein A1)
- FFAR4 (free fatty acid receptor 4)
- CARD8 (caspase recruitment domain family member 8)
- CPTP (ceramide-1-phosphate transfer protein)
- GSTP1 (glutathione S-transferase pi 1)
- SERPINB1 (serpin family B member 1)
- TNFAIP3 (TNF alpha induced protein 3)
- IGF1 (insulin like growth factor 1)
- GHRL (ghrelin and obestatin prepropeptide)

Set: Negative Regulation of Interleukin-1 Beta Production (GO:0032691)
